Organism: Caenorhabditis elegans
Source: WormBase anatomy annotations

Genes expressed here (8):
- chn-1 (E3 ubiquitin-protein ligase CHIP): uncertain, WBPaper00006537
- eff-1 (Protein kinase domain-containing protein): uncertain, WBPaper00005122
- hsp-43 (SHSP domain-containing protein): uncertain, WBPaper00004387
- mab-7 (Protein male abnormal 7): WBPaper00031131
- ram-5 (ZP domain-containing protein): WBPaper00004197
- rcan-1 (Calcipressin-like protein): uncertain, WBPaper00005829
- sin-3 (Paired amphipathic helix protein sin-3): WBPaper00029394
- unc-130 (Forkhead box protein unc-130): WBPaper00004380

Genes expressed here: uncertain, WBPaper00013489 (13):
- AH6.3 (uncharacterized protein)
- aptf-4 (Transcription factor aptf-4)
- ceh-48 (One cut domain family member)
- ces-2 (Transcription factor ces-2)
- cwp-1 (uncharacterized protein)
- cwp-2 (uncharacterized protein)
- cwp-3 (Coexpressed With Polycystins)
- cwp-4 (Coexpressed With Polycystins)
- egl-46 (Transcription factor egl-46)
- hlh-10 (Helix-loop-helix protein 10)
- srw-140 (G-protein coupled receptors family 1 profile domain-containing protein)
- tbb-4 (Tubulin beta-4 chain)
- twk-9 (Potassium channel domain-containing protein;TWiK family of potassium channels protein 9)

Structure: R1stL
Post-embryonic cell of pedigree V5L.pppppapp, male sensory rays, structural cell.
Identifier: WBbt:0004044
Synonyms: V5L.pppppapp
Parent terms: is a post-embryonic cell; is a ray structural cell; part of ray 1 left
